# D2 dopamine receptor binding

Organism: Mus musculus
Source: Gene Ontology annotations
Aspect: molecular function
Evidence codes: IBA biological aspect of ancestor; IEA electronic annotation; ISO sequence orthology

Binding to a D2 dopamine receptor.

Genes annotated directly (3):
- Clic6 (chloride intracellular channel 6): enables, IBA; ISO
- Gnai1 (G protein subunit alpha i1): enables, IEA; ISO
- Ppp1r9b (protein phosphatase 1, regulatory subunit 9B): enables, ISO; IEA

Genes annotated directly: enables, ISO (4):
- Grin2b (glutamate receptor, ionotropic, NMDA2B (epsilon 2))
- Dnm1 (dynamin 1)
- Ppp1r1b (protein phosphatase 1, regulatory inhibitor subunit 1B)
- Dnm2 (dynamin 2)

Identifier: GO:0031749
Parent terms: is a dopamine receptor binding
